Organism: Mus musculus
Source: Alliance of Genome Resources disease annotations
Evidence codes: IEA electronic annotation

Associated genes (65):
- Npy2r (neuropeptide Y receptor Y2): implicated via orthology, IEA based on NPY2R (Hsa)
- Sirt2 (sirtuin 2): marker via orthology, IEA based on Sirt2 (Rno)
- Grm5 (glutamate receptor, metabotropic 5): implicated via orthology, IEA based on Grm5 (Rno); IEA based on GRM5 (Hsa)
- Nr3c1 (nuclear receptor subfamily 3, group C, member 1): marker via orthology, IEA based on Nr3c1 (Rno)
- Cnr1 (cannabinoid receptor 1): implicated via orthology, IEA based on Cnr1 (Rno)
- Manea (mannosidase, endo-alpha): implicated via orthology, IEA based on MANEA (Hsa)
- Ngf (nerve growth factor): marker via orthology, IEA based on NGF (Hsa)
- Acvr2a (activin receptor IIA): implicated via orthology, IEA based on Acvr2a (Rno)
- Ccser1 (coiled-coil serine rich 1): implicated via orthology, IEA based on CCSER1 (Hsa)
- Homer2 (homer scaffolding protein 2): implicated via orthology, IEA based on Homer2 (Rno)
- Smad3 (SMAD family member 3): implicated via orthology, IEA based on Smad3 (Rno)
- Tacr3 (tachykinin receptor 3): implicated via orthology, IEA based on TACR3 (Hsa)
- Napepld (N-acyl phosphatidylethanolamine phospholipase D): marker via orthology, IEA based on Napepld (Rno)
- Creb1 (cAMP responsive element binding protein 1): implicated via orthology, IEA based on CREB1 (Hsa), Creb1 (Rno); IEA based on Creb1 (Rno) | marker via orthology, IEA based on Creb1 (Rno)
- Srcin1 (SRC kinase signaling inhibitor 1): implicated via orthology, IEA based on Srcin1 (Rno)
- Tenm3 (teneurin transmembrane protein 3): implicated via orthology, IEA based on TENM3 (Hsa)
- Ppbp (pro-platelet basic protein): marker via orthology, IEA based on PPBP (Hsa)
- Comt (catechol-O-methyltransferase): implicated via orthology, IEA based on COMT (Hsa)
- Bdnf (brain derived neurotrophic factor): implicated via orthology, IEA based on BDNF (Hsa), Bdnf (Rno)
- Oprm1 (opioid receptor, mu 1): marker via orthology, IEA based on OPRM1 (Hsa)
- Chrnb3 (cholinergic receptor, nicotinic, beta polypeptide 3): implicated via orthology, IEA based on CHRNB3 (Hsa)
- Fosb (Fos B proto-oncogene, AP-1 transcription factor subunit): marker via orthology, IEA based on Fosb (Rno)
- Grin2b (glutamate receptor, ionotropic, NMDA2B (epsilon 2)): marker via orthology, IEA based on Grin2b (Rno)
- Avp (arginine vasopressin): marker via orthology, IEA based on Avp (Rno)
- Oprd1 (opioid receptor, delta 1): implicated via orthology, IEA based on OPRD1 (Hsa)
- Mapk1 (mitogen-activated protein kinase 1): implicated via orthology, IEA based on Mapk1 (Rno)
- Gstp2 (glutathione S-transferase, pi 2): implicated via orthology, IEA based on GSTP1 (Hsa)
- Prl (prolactin): marker via orthology, IEA based on PRL (Hsa)
- Ntrk2 (neurotrophic tyrosine kinase, receptor, type 2): implicated via orthology, IEA based on Ntrk2 (Rno)
- Drd2 (dopamine receptor D2): implicated via orthology, IEA based on DRD2 (Hsa); IEA based on DRD2 (Hsa), Drd2 (Rno)
- Gstp3 (glutathione S-transferase pi 3): implicated via orthology, IEA based on GSTP1 (Hsa)
- Pdyn (prodynorphin): implicated via orthology, IEA based on PDYN (Hsa)
- Lrrc7 (leucine rich repeat containing 7): implicated via orthology, IEA based on LRRC7 (Hsa)
- Chrna3 (cholinergic receptor, nicotinic, alpha polypeptide 3): implicated via orthology, IEA based on CHRNA3 (Hsa)
- Gstp1 (glutathione S-transferase, pi 1): implicated via orthology, IEA based on GSTP1 (Hsa)
- Gabrd (gamma-aminobutyric acid (GABA) A receptor, subunit delta): marker via orthology, IEA based on Gabrd (Rno)
- Egr1 (early growth response 1): marker via orthology, IEA based on Egr1 (Rno)
- Fos (Fos proto-oncogene, AP-1 transcription factor subunit): marker via orthology, IEA based on Fos (Rno)
- Tph2 (tryptophan hydroxylase 2): implicated via orthology, IEA based on TPH2 (Hsa)
- Per2 (period circadian clock 2): implicated via orthology, IEA based on PER2 (Hsa)
- Oprl1 (opioid receptor-like 1): implicated via orthology, IEA based on Oprl1 (Rno)
- Gabra2 (gamma-aminobutyric acid type A receptor subunit alpha 2): marker via orthology, IEA based on Gabra2 (Rno)
- Rabep2 (rabaptin, RAB GTPase binding effector protein 2): marker via orthology, IEA based on Rabep2 (Rno)
- Oprk1 (opioid receptor, kappa 1): implicated via orthology, IEA based on OPRK1 (Hsa)
- Htr3a (5-hydroxytryptamine (serotonin) receptor 3A): implicated via orthology, IEA based on HTR3A (Hsa)
- Gria2 (glutamate receptor, ionotropic, AMPA2 (alpha 2)): implicated via orthology, IEA based on Gria2 (Rno)
- Gabbr1 (gamma-aminobutyric acid type B receptor subunit 1): implicated via orthology, IEA based on GABBR1 (Hsa)
- Homer1 (homer scaffolding protein 1): implicated via orthology, IEA based on HOMER1 (Hsa), Homer1 (Rno)
- Smarca4 (SWI/SNF related, matrix associated, actin dependent regulator of chromatin, subfamily a, member 4): implicated via orthology, IEA based on Smarca4 (Rno)
- Htr2a (5-hydroxytryptamine (serotonin) receptor 2A): implicated via orthology, IEA based on HTR2A (Hsa), Htr2a (Rno)
- Mapk3 (mitogen-activated protein kinase 3): implicated via orthology, IEA based on Mapk3 (Rno)
- Prmt6 (protein arginine N-methyltransferase 6): marker via orthology, IEA based on PRMT6 (Hsa)
- Slc1a2 (solute carrier family 1 (glial high affinity glutamate transporter), member 2): implicated via orthology, IEA based on Slc1a2 (Rno)
- Sirt1 (sirtuin 1): marker via orthology, IEA based on Sirt1 (Rno)
- Mgll (monoglyceride lipase): marker via orthology, IEA based on Mgll (Rno)
- Cnr2 (cannabinoid receptor 2): implicated via orthology, IEA based on Cnr2 (Rno)
- Faah (fatty acid amide hydrolase): marker via orthology, IEA based on Faah (Rno)
- Nsf (N-ethylmaleimide sensitive fusion protein): implicated via orthology, IEA based on NSF (Hsa)
- Klhl5 (kelch-like 5): implicated via orthology, IEA based on KLHL5 (Hsa)
- Ankk1 (ankyrin repeat and kinase domain containing 1): implicated via orthology, IEA based on ANKK1 (Hsa)
- Htr2c (5-hydroxytryptamine (serotonin) receptor 2C): implicated via orthology, IEA based on Htr2c (Rno)
- Trpv1 (transient receptor potential cation channel, subfamily V, member 1): implicated via orthology, IEA based on Trpv1 (Rno)
- Gria1 (glutamate receptor, ionotropic, AMPA1 (alpha 1)): implicated via orthology, IEA based on Gria1 (Rno) | marker via orthology, IEA based on Gria1 (Rno)
- Camk4 (calcium/calmodulin-dependent protein kinase IV): implicated via orthology, IEA based on CAMK4 (Hsa)
- Dagla (diacylglycerol lipase, alpha): marker via orthology, IEA based on Dagla (Rno)

Disease: cocaine dependence
A drug dependence that is a psychological dependency on the regular use of cocaine.
Identifier: DOID:9975
Synonyms: cocaine addiction; cocaine dependences
Parent terms: is a Cocaine-Related Disorders; is a drug dependence
